tubulin complex assembly
Macaca mulatta, Gene Ontology annotations

The aggregation and bonding together of alpha- and beta-tubulin to form a tubulin heterodimer.

Identifier: GO:0007021
Synonyms: tubulin assembly
Parent terms: is a protein-containing complex assembly
Child terms with annotated genes: post-chaperonin tubulin folding pathway (6)
Aspect: biological process
Evidence codes: IBA biological aspect of ancestor; IEA electronic annotation

Genes annotated directly (3):
- A0A5F8ABS2: involved in, IBA
- TBCA (tubulin folding cofactor A): involved in, IBA; IEA
- VBP1 (VHL binding protein 1): involved in, IBA

Genes annotated directly: involved in, IEA (4):
LOC712612 TBCE TBCB TBCD

Further genes annotated to more specific terms (1):
TBCC
